GO term: ribose phosphate diphosphokinase complex
Species: Rattus norvegicus
Database: Gene Ontology annotations
Description: A protein complex having ribose phosphate diphosphokinase activity.
Identifier: GO:0002189
Synonyms: phosphoribosylpyrophosphate synthetase complex; PRPP synthetase complex
Parent terms: is a transferase complex, transferring phosphorus-containing groups
Aspect: cellular component
Evidence codes: IBA biological aspect of ancestor; IDA direct assay; IEA electronic annotation

Genes annotated directly (6):
- Prps1l1 (phosphoribosyl pyrophosphate synthetase 1-like 1): part of, IBA
- Prpsap1 (phosphoribosyl pyrophosphate synthetase-associated protein 1): part of, IDA PMID:2546925; IEA
- Prps1 (phosphoribosyl pyrophosphate synthetase 1): part of, IDA PMID:2546925; IBA
- Prpsap2 (phosphoribosyl pyrophosphate synthetase-associated protein 2): part of, IDA PMID:2546925; IEA
- Prps2 (phosphoribosyl pyrophosphate synthetase 2): part of, IDA PMID:2546925
- Prps1l3 (phosphoribosyl pyrophosphate synthetase 1-like 3): part of, IBA
